macrophage
Danio rerio, Alliance of Genome Resources curated wild-type expression

A mononuclear phagocyte present in variety of tissues, typically differentiated from monocytes, capable of phagocytosing a variety of extracellular particulate material, including immune complexes, microorganisms, and dead cells.

Identifier: ZFA:0009141
Synonyms: histiocyte
Parent terms: is a mononuclear phagocyte; is a professional antigen presenting cell; part of immune system
Child terms with annotated genes: microglial cell (4)
Aspect: zebrafish anatomy

Genes expressed here (60):
- adam8a (ADAM metallopeptidase domain 8a): (Segmentation:20-25 somites, RNA in situ); (Segmentation:26+ somites, RNA in situ); 2 more
- adora2aa (adenosine A2a receptor a): (Segmentation:14-19 somites, RNA in situ) PMID:19070682
- apoeb (apolipoprotein Eb): (Larval:Protruding-mouth, RNA in situ) PMID:22493295
- cebp1 (CCAAT/enhancer binding protein (C/EBP) 1): (Segmentation:26+ somites, RNA in situ) PMID:22493295
- cebpa (CCAAT enhancer binding protein alpha): (Segmentation:14-19 somites, RNA in situ)
- cebpb (CCAAT enhancer binding protein beta): (Pharyngula:Prim-25, RNA in situ); (Segmentation:20-25 somites, RNA in situ); 5 more
- clic2 (CLIC family member 2): (Segmentation:14-19 somites, RNA in situ)
- coro1a (coronin 1A): (Pharyngula:Prim-15, RNA in situ); (Larval:Day 5, RNA in situ); 7 more
- csf1ra (colony stimulating factor 1 receptor, a): (Larval:Day 4, RNA in situ) PMID:21421851; (Larval:Day 4, RNA in situ) PMID:34692673; 18 more
- ctsba (cathepsin Ba): (Pharyngula:High-pec, RNA in situ); (Pharyngula:Prim-25, RNA in situ); 5 more
- ctsc (cathepsin C): (Pharyngula:Prim-15, RNA in situ); (Hatching:Long-pec, RNA in situ); 2 more
- ctss2.2 (cathepsin S, ortholog 2, tandem duplicate 2): (Pharyngula:Prim-15, RNA in situ); (Pharyngula:Prim-5, RNA in situ); 6 more
- ctsz (cathepsin Z): (Pharyngula:High-pec, RNA in situ); (Hatching:Long-pec, RNA in situ); 2 more
- cxcr3.1 (C-X-C motif chemokine receptor 3, tandem duplicate 1): (Segmentation:26+ somites, RNA in situ) PMID:32709934; (Segmentation:26+ somites, RT-PCR) PMID:32709934
- cxcr3.2 (C-X-C motif chemokine receptor 3, tandem duplicate 2): (Hatching:Long-pec, RNA in situ); (Segmentation:26+ somites, RT-PCR) PMID:32709934; 8 more
- dhrs9 (dehydrogenase/reductase 9): (Segmentation:26+ somites, RNA in situ); (Pharyngula:Prim-25, RNA in situ) PMID:15967793; 3 more
- dock2 (dedicator of cytokinesis 2): (Segmentation:14-19 somites, RNA in situ); (Pharyngula:Prim-5, RNA in situ); 2 more
- dram1 (DNA damage regulated autophagy modulator 1): (Larval:Day 5, RT-PCR) PMID:24922577; (Larval:Day 6, RT-PCR) PMID:24922577
- drl (draculin): (Pharyngula:Prim-5, RNA in situ); (Segmentation:20-25 somites, RNA in situ); 3 more
- emilin2a (elastin microfibril interfacer 2a): (Pharyngula:Prim-5, RNA in situ) PMID:18095348
- fermt3a (FERM domain containing kindlin 3a): (Segmentation:14-19 somites, RNA in situ); (Hatching:Long-pec, RNA in situ); 6 more
- gcm2 (GCM transcription factor 2): (Pharyngula:Prim-15, RNA in situ) PMID:15327784; (Pharyngula:Prim-5, RNA in situ) PMID:15327784
- gpr84 (G protein-coupled receptor 84): (Segmentation:20-25 somites, RNA in situ); (Pharyngula:Prim-5, RNA in situ); 1 more
- gsr (glutathione-disulfide reductase): (Pharyngula:High-pec, RNA in situ); (Pharyngula:Prim-5, RNA in situ); 6 more
- havcr1 (hepatitis A virus cellular receptor 1): (Pharyngula:Prim-25, RNA in situ); (Pharyngula:Prim-5, RNA in situ); 5 more
- hsd3b7 (hydroxy-delta-5-steroid dehydrogenase, 3 beta- and steroid delta-isomerase): (Pharyngula:Prim-25, RNA in situ); (Pharyngula:Prim-5, RNA in situ); 3 more
- ikzf1 (IKAROS family zinc finger 1 (Ikaros)): (Segmentation:14-19 somites, RNA in situ)
- irf8 (interferon regulatory factor 8): (Segmentation:14-19 somites, RNA in situ) PMID:22493295; (Segmentation:14-19 somites, RNA in situ) PMID:25044883; 3 more
- itm2bb (integral membrane protein 2Bb): (Segmentation:14-19 somites, RNA in situ)
- lcp1 (lymphocyte cytosolic protein 1 (L-plastin)): (Pharyngula:Prim-15, RNA in situ); (Pharyngula:Prim-15, RNA in situ) PMID:23326522; 54 more
- lgals3bp.1 (galectin 3 binding protein, tandem duplicate 1): (Hatching:Long-pec, RNA in situ); (Larval:Day 5, RNA in situ); 3 more
- lgals9l1 (lectin, galactoside-binding, soluble, 9 (galectin 9)-like 1): (Pharyngula:High-pec, RNA in situ); (Pharyngula:Prim-15, RNA in situ); 5 more
- lta4h (leukotriene A4 hydrolase): (Pharyngula:Prim-25, RNA in situ); (Pharyngula:Prim-5, RNA in situ); 7 more
- ly75 (lymphocyte antigen 75): (Segmentation:14-19 somites, RNA in situ)
- lygl1 (lysozyme g-like 1): (Pharyngula:Prim-15, RNA in situ); (Segmentation:20-25 somites, RNA in situ); 5 more
- lyz (lysozyme): (Segmentation:14-19 somites, RNA in situ) PMID:16459186; (Juvenile:Days 30-44, RNA in situ) PMID:41488008; 11 more
- mafbb (v-maf avian musculoaponeurotic fibrosarcoma oncogene homolog Bb): (Pharyngula:High-pec, RNA in situ); (Pharyngula:Prim-15, RNA in situ); 3 more
- mfap4.1 (microfibril associated protein 4, tandem duplicate 1): (Pharyngula:Prim-25, RNA in situ) PMID:27751705; (Pharyngula:Prim-25, RNA in situ); 23 more
- mfap4.13 (microfibril associated protein 4, tandem duplicate 13): (Pharyngula:Prim-5, RNA in situ) PMID:33298459
- mfap4.2 (microfibril associated protein 4, tandem duplicate 2): (Pharyngula:Prim-5, RNA in situ) PMID:32678226; (Segmentation:14-19 somites, RNA in situ) PMID:32678226; 2 more
- mmp13a.1 (matrix metallopeptidase 13a, tandem duplicate 1): (Pharyngula:Prim-5, RNA in situ); (Segmentation:26+ somites, RNA in situ); 7 more
- mmp9 (matrix metallopeptidase 9): (Larval:Day 5, RNA in situ) PMID:33568815
- mpeg1.1 (macrophage expressed 1, tandem duplicate 1): (Pharyngula:High-pec, RNA in situ); (Pharyngula:High-pec, RNA in situ) PMID:25959825; 19 more
- mpp1 (MAGUK p55 scaffold protein 1): (Segmentation:20-25 somites, RNA in situ); (Pharyngula:Prim-15, RNA in situ); 5 more
- mpx (myeloid-specific peroxidase): (Pharyngula:Prim-15, RNA in situ); (Pharyngula:Prim-5, RNA in situ) PMID:15644413; 7 more
- ncf1 (neutrophil cytosolic factor 1): (Segmentation:14-19 somites, RNA in situ)
- nrros (negative regulator of reactive oxygen species): (Segmentation:14-19 somites, RNA in situ); (Pharyngula:Prim-15, RNA in situ); 4 more
- pgd (phosphogluconate dehydrogenase): (Segmentation:20-25 somites, RNA in situ); (Segmentation:26+ somites, RNA in situ); 4 more
- pls1 (plastin 1 (I isoform)): (Pharyngula:Prim-5, immunohistochemistry) PMID:17881499; (Hatching:Pec-fin, immunohistochemistry) PMID:17881499; 4 more
- prdx5 (peroxiredoxin 5): (Segmentation:26+ somites, RNA in situ); (Segmentation:20-25 somites, RNA in situ); 4 more
- ptpn6 (protein tyrosine phosphatase non-receptor type 6): (Segmentation:14-19 somites, RNA in situ); (Segmentation:26+ somites, RNA in situ); 8 more
- rhof (ras homolog family member F): (Hatching:Long-pec, RNA in situ); (Pharyngula:Prim-5, RNA in situ); 5 more
- rhogb (ras homolog family member Gb): (Segmentation:20-25 somites, RNA in situ); (Pharyngula:Prim-15, RNA in situ); 4 more
- samsn1a (SAM domain, SH3 domain and nuclear localisation signals 1a): (Pharyngula:Prim-5, RNA in situ) PMID:16999953
- si:ch211-197h24.9 (si:ch211-197h24.9): (Segmentation:14-19 somites, RNA in situ)
- si:ch73-208g10.1 (si:ch73-208g10.1): (Segmentation:14-19 somites, RNA in situ); (Segmentation:26+ somites, RNA in situ); 2 more
- sla1a (Src like adaptor 1a): (Pharyngula:Prim-5, RNA in situ); (Segmentation:20-25 somites, RNA in situ); 6 more
- spi1b (Spi-1 proto-oncogene b): (Segmentation:10-13 somites, RNA in situ) PMID:24008197; (Segmentation:20-25 somites, RNA in situ); 6 more
- tcirg1b (T cell immune regulator 1, ATPase H+ transporting V0 subunit a3b): (Hatching:Long-pec, RNA in situ); (Pharyngula:Prim-15, RNA in situ); 5 more
- zgc:152830 (zgc:152830): (Pharyngula:High-pec, RNA in situ); (Hatching:Long-pec, RNA in situ); 2 more

Further genes annotated to more specific terms (1):
csf1rb
